Organism: Homo sapiens
Source: GTRD 20.06 (part 4 of 6)
Method: at least one ChIP-seq meta-cluster of the factor in the promoter, -1000 to +100 bp from the transcription start site

Bound genes, continued:
HSPA1L, HSPA4, HSPA4L, HSPA5, HSPA5-DT, HSPA6, HSPA8, HSPA9, HSPB1, HSPB6, HSPB9, HSPBAP1, HSPBP1, HSPD1, HSPE1, HSPE1-MOB4, HSPG2, HSPH1, HTATIP2, HTATSF1, HTD2, HTR1A, HTR3A, HTR5A, HTR7,
HTR7P1, HTRA2, HTT, HTT-AS, HUS1, HUWE1, HVCN1, HYAL1, HYAL2, HYAL3, HYCC1, HYCC2, HYI, HYI-AS1, HYKK, HYLS1, HYMAI, HYOU1, HYPK, IARS1, IARS2, IBA57, IBA57-DT, IBTK, ICA1,
ICA1L, ICAM1, ICAM2, ICAM3, ICAM4, ICAM4-AS1, ICAM5, ICE1, ICE2, ICMT, ICMT-DT, ID1, ID2, ID2-AS1, ID3, IDH1, IDH1-AS1, IDH2, IDH3A, IDH3B, IDH3G, IDI1, IDNK, IDS, IDUA,
IER2, IER3IP1, IER5, IER5L, IFFO2, IFI16, IFI27L1, IFI27L2, IFI30, IFI35, IFI6, IFIH1, IFIT1, IFITM1, IFITM2, IFITM3, IFNAR1, IFNAR2, IFNGR1, IFNGR2, IFNLR1, IFRD1, IFRD2, IFT122, IFT140,
IFT172, IFT20, IFT22, IFT25, IFT27, IFT38, IFT43, IFT46, IFT52, IFT54, IFT56, IFT57, IFT70A, IFT70B, IFT80, IFT81, IFT88, IFTAP, IGBP1, IGF1, IGF1R, IGF2, IGF2BP1, IGF2BP2, IGF2BP3,
IGF2R, IGFBP3, IGFBP4, IGFBP6, IGFBP7, IGFBP7-AS1, IGFL2, IGFL2-AS1, IGFL4, IGFLR1, IGHMBP2, IGKV6D-41, IGLV1-36, IGLV1-44, IGLV1-47, IGLV1-51, IGLV11-55, IGLV2-18, IGLV2-23, IGLV3-19, IGLV3-21, IGLV3-32, IGLV3-9, IGLV6-57, IGLV9-49,
IGLVV-66, IGSF1, IGSF11, IGSF11-AS1, IGSF3, IGSF8, IGSF9, IK, IKBIP, IKBKB, IKBKB-DT, IKBKE, IKBKG, IKZF1, IKZF2, IKZF3, IKZF4, IKZF5, IL10, IL10RA, IL10RB, IL11, IL11RA, IL12A, IL12A-AS1,
IL12B, IL12RB1, IL13RA1, IL15RA, IL17D, IL17RA, IL17RC, IL17RD, IL17RE, IL18BP, IL18R1, IL18RAP, IL19, IL1R1, IL1RN, IL20RA, IL20RB, IL21R, IL22RA1, IL23A, IL23R, IL27RA, IL2RB, IL2RG, IL32,
IL34, IL40, IL4I1, IL4R, IL5, IL5RA, IL6, IL6ST, IL6ST-DT, IL9, IL9R, ILF2, ILF3, ILF3-DT, ILK, ILKAP, ILRUN, ILRUN-AS1, IMMP1L, IMMP2L, IMMT, IMP3, IMP4, IMPA1, IMPA2,
IMPACT, IMPDH1, IMPDH2, INAFM1, INCA1, INCENP, INF2, ING1, ING2, ING2-DT, ING3, ING4, ING5, INHA, INHBA, INHBE, INIP, INKA1, INKA2, INKA2-AS1, INO80, INO80B, INO80B-WBP1, INO80C, INO80D,
INO80E, INPP4A, INPP5A, INPP5B, INPP5D, INPP5E, INPP5F, INPP5K, INPPL1, INSIG1, INSIG1-DT, INSIG2, INSM2, INSR, INSRR, INSYN1, INTS1, INTS10, INTS11, INTS12, INTS13, INTS14, INTS15, INTS2, INTS3,
INTS4, INTS4P1, INTS5, INTS6, INTS6-AS1, INTS6L, INTS6L-AS1, INTS7, INTS8, INTS9, INTU, INVS, IP6K1, IP6K2, IPMK, IPO11, IPO13, IPO4, IPO5, IPO7, IPO8, IPO9, IPO9-AS1, IPPK, IQANK1,
IQCB1, IQCC, IQCE, IQCH, IQCH-AS1, IQCK, IQCN, IQGAP1, IQGAP2, IQGAP2-AS1, IQGAP3, IQSEC1, IQSEC2, IQSEC3, IQSEC3P3, IQUB, IRAG1-AS1, IRAG2, IRAK1, IRAK2, IRAK4, IREB2, IRF1, IRF2, IRF2-DT,
IRF2BP1, IRF2BP2, IRF2BPL, IRF3, IRF5, IRF6, IRF7, IRF9, IRGQ, IRS1, IRS2, IRX3, IRX4, IRX5, ISCA1, ISCA2, ISCU, ISG15, ISG20, ISG20L2, ISL2, ISLR2, ISLR2-AS1, ISOC1, ISOC2,
IST1, ISY1, ISY1-RAB43, ISYNA1, ITFG1, ITFG2, ITFG2-AS1, ITGA1, ITGA10, ITGA2B, ITGA3, ITGA5, ITGA6, ITGA7, ITGA9, ITGA9-AS1, ITGAE, ITGAM, ITGAV, ITGAX, ITGB1, ITGB1-DT, ITGB1BP1, ITGB2, ITGB3,
ITGB3BP, ITGB4, ITGB5, ITGB7, ITGB8, ITIH4, ITK, ITLN1, ITM2A, ITM2B, ITM2C, ITPK1, ITPKA, ITPKB, ITPKC, ITPR1, ITPR1-DT, ITPR2, ITPR3, ITPRID2, ITPRIP, ITPRIPL1, ITPRIPL2, ITSN1, ITSN2,
IVNS1ABP, IWS1, IZUMO1, IZUMO4, JADE1, JADE2, JADE3, JAG1, JAG2, JAGN1, JAK1, JAK2, JAKMIP1, JAKMIP1-DT, JARID2, JARID2-AS1, JAZF1, JCAD, JDP2, JKAMP, JMJD1C, JMJD1C-AS1, JMJD4, JMJD6, JMJD7,
JMJD7-PLA2G4B, JMJD8, JMY, JOSD1, JOSD2, JPH1, JPH4, JPT1, JPT2, JPX, JRK, JRKL, JSRP1, JTB, JTB-DT, JUN, JUNB, JUND, JUP, KALRN, KANK1, KANK2, KANK3, KANSL1, KANSL1-AS1,
KANSL1L, KANSL2, KANSL3, KANTR, KARS1, KASH5, KAT14, KAT2A, KAT2B, KAT5, KAT6A, KAT6B, KAT7, KAT8, KATNA1, KATNAL1, KATNB1, KATNBL1, KATNIP, KAZALD1, KAZALD1-DT, KAZN, KBTBD11-OT1, KBTBD2, KBTBD3,
KBTBD4, KBTBD6, KBTBD6-DT, KBTBD7, KCMF1, KCNAB1, KCNAB2, KCNB1, KCNC1, KCNC3, KCNC4, KCNC4-DT, KCND1, KCND3, KCNE3, KCNG1, KCNG3, KCNH1, KCNH2, KCNH3, KCNH4, KCNH6, KCNH8, KCNIP2, KCNIP2-AS1,
KCNIP3, KCNJ10, KCNJ11, KCNJ12, KCNJ2, KCNJ2-AS1, KCNJ4, KCNJ5-AS1, KCNJ6, KCNJ8, KCNK1, KCNK12, KCNK3, KCNK5, KCNK7, KCNK9, KCNMB4, KCNN1, KCNN3, KCNN4, KCNQ1, KCNQ1OT1, KCNQ2, KCNQ4, KCNS2,
KCNT1, KCP, KCTD1, KCTD10, KCTD11, KCTD13, KCTD14, KCTD15, KCTD16, KCTD17, KCTD18, KCTD19, KCTD2, KCTD20, KCTD21, KCTD21-AS1, KCTD5, KCTD6, KCTD7, KCTD9, KDELR1, KDELR2, KDELR3, KDM1A, KDM1B,
KDM2A, KDM2B, KDM3A, KDM3B, KDM4A, KDM4B, KDM4C, KDM4D, KDM5A, KDM5B, KDM5C, KDM6A, KDM6B, KDM7A, KDM7A-DT, KDM8, KDSR, KDSR-DT, KEAP1, KEL, KF459542.1, KGD4, KHDC1, KHDC1-AS1, KHDC4,
KHDRBS1, KHDRBS3, KHK, KHNYN, KHSRP, KIAA0040, KIAA0232, KIAA0319, KIAA0319L, KIAA0513, KIAA0586, KIAA0753, KIAA0825, KIAA0930, KIAA1143, KIAA1191, KIAA1217, KIAA1328, KIAA1549, KIAA1586, KIAA1671, KIAA1958, KIAA2013, KICS2, KIDINS220,
KIF11, KIF12, KIF13A, KIF13B, KIF14, KIF15, KIF16B, KIF17, KIF18A, KIF18B, KIF19, KIF1A, KIF1B, KIF1C, KIF20A, KIF20B, KIF21A, KIF21B, KIF22, KIF26B, KIF2A, KIF2C, KIF3A, KIF3B, KIF3C,
KIF4A, KIF5A, KIF5C, KIF6, KIF7, KIF9, KIFAP3, KIFBP, KIFC1, KIFC2, KIFC3, KIN, KIRREL1, KIRREL2, KIRREL3, KIRREL3-AS3, KISS1R, KIT, KIZ, KLC1, KLC2, KLC3, KLC4, KLF1, KLF10,
KLF11, KLF13, KLF14, KLF15, KLF16, KLF2, KLF2-DT, KLF2P2, KLF3, KLF4, KLF5, KLF6, KLF7, KLF8, KLHDC10, KLHDC2, KLHDC3, KLHDC4, KLHDC7A, KLHDC7B, KLHDC8A, KLHDC8B, KLHDC9, KLHL11, KLHL12,
KLHL13, KLHL17, KLHL18, KLHL2, KLHL20, KLHL21, KLHL22, KLHL24, KLHL25, KLHL26, KLHL27, KLHL28, KLHL29, KLHL32, KLHL36, KLHL42, KLHL5, KLHL6, KLHL7, KLHL8, KLK1, KLK10, KLK13, KLK2, KLK8,
KLKP1, KLLN, KLRG1, KLRK1-AS1, KMO, KMT2A, KMT2B, KMT2C, KMT2D, KMT2E, KMT5A, KMT5AP2, KMT5B, KMT5C, KNDC1, KNL1, KNOP1, KNSTRN, KNTC1, KPNA1, KPNA2, KPNA4, KPNA6, KPNB1, KPNB1-DT,
KPTN, KRABD2, KRABD3, KRABD4, KRABD5, KRAS, KRCC1, KREMEN1, KREMEN2, KRI1, KRIT1, KRR1, KRT13, KRT15, KRT17, KRT18, KRT19, KRT7, KRT72, KRT77, KRT8, KRT86, KRT8P12, KRTAP2-4, KRTAP5-5,
KRTAP5-AS1, KRTCAP3, KRTDAP, KSR1, KSR2, KTI12, KTN1, KTN1-AS1, KXD1, KYAT1, KYAT3, L1CAM, L1CAM-AS1, L2HGDH, L3HYPDH, L3MBTL1, L3MBTL2, L3MBTL3, LACTB, LACTB2, LACTB2-AS1, LAD1, LAMA2, LAMA3, LAMA5,
LAMB1, LAMB2, LAMB3, LAMC1, LAMC3, LAMP1, LAMP3, LAMTOR1, LAMTOR2, LAMTOR3, LAMTOR4, LAMTOR5, LAMTOR5-AS1, LANCL1, LANCL2, LANCL3, LAP3, LAPTM4A, LAPTM4B, LARGE1, LARGE2, LARP1, LARP1B, LARP4, LARP4B,
LARP4B-DT, LARP7, LARS1, LARS2, LAS1L, LASP1, LAT2, LATS1, LATS2, LBH, LBHD1, LBR, LBX2, LBX2-AS1, LCA5, LCA5L, LCAT, LCDR, LCIIAR, LCK, LCLAT1, LCMT1, LCMT1-AS1, LCMT2, LCN10,
LCN2, LCN8, LCOR, LCORL, LCP1, LCP2, LCTL, LDAF1, LDAH, LDB1, LDB3, LDC1P, LDHA, LDHB, LDHD, LDLR, LDLRAD3, LDLRAD4, LDLRAP1, LDOC1, LEF1, LEF1-AS1, LEKR1, LEMD1, LEMD2,
LEMD3, LENEP, LENG1, LENG8, LENG8-AS1, LENG9, LEO1, LEPR, LEPROT, LEPROTL1, LETM1, LETM2, LETMD1, LFNG, LGALS1, LGALS12, LGALS2, LGALS3, LGALS3BP, LGALS8, LGALS8-AS1, LGALS9, LGI4, LGMN, LGR4,
LGR6, LHFPL2, LHFPL4, LHFPL5, LHPP, LHX1, LHX2, LHX3, LHX4, LHX6, LIAS, LIAT1, LIF, LIF-AS1, LIF-AS2, LIFR, LIFR-AS1, LIG1, LIG3, LIG4, LILRA1, LILRA2, LILRB3, LIMA1, LIMCH1,
LIMD1, LIMD2, LIMK1, LIMK2, LIMS1, LIN28A, LIN28B, LIN28B-AS1, LIN37, LIN52, LIN54, LIN7B, LIN7C, LIN9, LINC-PINT, LINC00051, LINC00112, LINC00114, LINC00229, LINC00240, LINC00327, LINC00339, LINC00348, LINC00466, LINC00467,
LINC00471, LINC00473, LINC00479, LINC00485, LINC00504, LINC00520, LINC00540, LINC00543, LINC00570, LINC00574, LINC00589, LINC00607, LINC00620, LINC00628, LINC00629, LINC00652, LINC00656, LINC00662, LINC00667, LINC00668, LINC00680, LINC00682, LINC00690, LINC00847, LINC00853,
LINC00863, LINC00869, LINC00879, LINC00881, LINC00885, LINC00886, LINC00896, LINC00898, LINC00910, LINC00921, LINC00933, LINC00939, LINC00941, LINC00957, LINC00958, LINC00964, LINC00974, LINC00996, LINC01003, LINC01010, LINC01011, LINC01012, LINC01018, LINC01029, LINC01089,
LINC01097, LINC01115, LINC01116, LINC01124, LINC01126, LINC01128, LINC01132, LINC01134, LINC01140, LINC01144, LINC01145, LINC01149, LINC01162, LINC01169, LINC01194, LINC01215, LINC01227, LINC01229, LINC01234, LINC01251, LINC01258, LINC01264, LINC01270, LINC01275, LINC01276,
LINC01280, LINC01287, LINC01300, LINC01315, LINC01339, LINC01342, LINC01347, LINC01348, LINC01353, LINC01366, LINC01391, LINC01398, LINC01399, LINC01409, LINC01426, LINC01431, LINC01433, LINC01436, LINC01448, LINC01460, LINC01482, LINC01484, LINC01485, LINC01494, LINC01504,
LINC01511, LINC01513, LINC01524, LINC01531, LINC01547, LINC01558, LINC01559, LINC01565, LINC01569, LINC01572, LINC01585, LINC01586, LINC01600, LINC01606, LINC01607, LINC01623, LINC01625, LINC01629, LINC01635, LINC01664, LINC01681, LINC01686, LINC01692, LINC01694, LINC01703,
LINC01730, LINC01732, LINC01750, LINC01756, LINC01775, LINC01778, LINC01779, LINC01780, LINC01843, LINC01844, LINC01864, LINC01890, LINC01898, LINC01910, LINC01923, LINC01929, LINC01944, LINC01962, LINC01970, LINC01972, LINC01985, LINC01993, LINC02003, LINC02008, LINC02014,
LINC02028, LINC02029, LINC02043, LINC02093, LINC02118, LINC02128, LINC02140, LINC02166, LINC02168, LINC02175, LINC02193, LINC02202, LINC02210, LINC02226, LINC02236, LINC02243, LINC02259, LINC02266, LINC02268, LINC02288, LINC02321, LINC02324, LINC02352, LINC02356, LINC02361,
LINC02363, LINC02366, LINC02367, LINC02377, LINC02432, LINC02453, LINC02454, LINC02482, LINC02487, LINC02506, LINC02522, LINC02525, LINC02532, LINC02572, LINC02577, LINC02579, LINC02583, LINC02593, LINC02608, LINC02609, LINC02613, LINC02614, LINC02615, LINC02633, LINC02643,
LINC02683, LINC02691, LINC02693, LINC02709, LINC02722, LINC02724, LINC02733, LINC02739, LINC02747, LINC02756, LINC02762, LINC02772, LINC02777, LINC02798, LINC02800, LINC02803, LINC02843, LINC02846, LINC02848, LINC02863, LINC02870, LINC02872, LINC02889, LINC02893, LINC02898,
LINC02901, LINC02961, LINC02965, LINC02971, LINC02980, LINC02981, LINC02982, LINC02983, LINC02985, LINC02987, LINC03008, LINC03009, LINC03011, LINC03014, LINC03015, LINC03021, LINC03023, LINC03040, LINC03057, LINC03062, LINC03098, LINC03099, LINC03100, LINC03102, LINC03126,
LINC03140, LINC03143, LINC03146, LINC03235, LINGO1, LINGO1-AS2, LINS1, LIPC, LIPE, LIPG, LIPH, LIPT1, LIPT2, LIPT2-AS1, LITAF, LITATS1, LIX1, LIX1L-AS1, LKAAEAR1, LLGL1, LLGL2, LLPH, LLPH-DT, LMAN1, LMAN1L,
LMAN2, LMAN2L, LMBR1, LMBR1L, LMBRD1, LMBRD2, LMF1, LMF2, LMLN, LMNA, LMNB1, LMNB1-DT, LMNB2, LMNTD2, LMO2, LMO4, LMO7, LMO7-AS1, LMTK1, LMTK2, LMTK3, LNC-LBCS, LNCATV, LNCMB1, LNCOC1,
LNP1, LNPEP, LNPK, LNX1, LNX2, LOC100128093, LOC100128770, LOC100129344, LOC100130612, LOC100131496, LOC100287148, LOC100287808, LOC100288637, LOC100289230, LOC100289470, LOC100418723, LOC100419318, LOC100419928, LOC100420930, LOC100421116, LOC100422399, LOC100422418, LOC100505942, LOC100506235, LOC100506474,
LOC100507053, LOC100507250, LOC100533852, LOC100652758, LOC100996437, LOC100996660, LOC101926907, LOC101927018, LOC101927143, LOC101927259, LOC101927344, LOC101927468, LOC101927572, LOC101927608, LOC101927687, LOC101927702, LOC101927708, LOC101927793, LOC101927993, LOC101928053, LOC101928295, LOC101928525, LOC101928893, LOC101928965, LOC101929269,
LOC101929270, LOC101929408, LOC101929457, LOC101929488, LOC101929536, LOC101929566, LOC101929609, LOC101929657, LOC102546299, LOC102723305, LOC102723324, LOC102723701, LOC102723971, LOC102724023, LOC102724135, LOC102724159, LOC102724594, LOC105274304, LOC105369167, LOC105369187, LOC105369728, LOC105369908, LOC105369911, LOC105370047, LOC105370103,
LOC105370489, LOC105370532, LOC105370777, LOC105370921, LOC105371006, LOC105371062, LOC105371200, LOC105371240, LOC105371430, LOC105371762, LOC105371773, LOC105371789, LOC105372165, LOC105372253, LOC105372295, LOC105372321, LOC105372430, LOC105372435, LOC105372480, LOC105372705, LOC105372725, LOC105372738, LOC105373346, LOC105373352, LOC105373418,
LOC105373496, LOC105373974, LOC105374524, LOC105374655, LOC105375523, LOC105375743, LOC105376892, LOC105376944, LOC105377603, LOC105378933, LOC105379109, LOC105379178, LOC105379311, LOC105379327, LOC107984010, LOC107984643, LOC107984827, LOC107984948, LOC107984970, LOC107985020, LOC107985532, LOC107985688, LOC107986277, LOC107986837, LOC107987282,
LOC112267992, LOC112268173, LOC115308161, LOC122455340, LOC122526780, LOC124900179, LOC124900193, LOC124900217, LOC124900228, LOC124900268, LOC124900275, LOC124900306, LOC124900316, LOC124900339, LOC124900372, LOC124900375, LOC124900414, LOC124900430, LOC124900476, LOC124900632, LOC124900886, LOC124901355, LOC124901405, LOC124901582, LOC124901990,
LOC124902108, LOC124902280, LOC124902439, LOC124902453, LOC124902629, LOC124902769, LOC124902847, LOC124902860, LOC124902923, LOC124903031, LOC124903037, LOC124903398, LOC124903629, LOC124903670, LOC124903852, LOC124903931, LOC124903956, LOC124904039, LOC124904048, LOC124904154, LOC124904411, LOC124904522, LOC124904535, LOC124904544, LOC124904546,
LOC124904613, LOC124904631, LOC124904634, LOC124904642, LOC124904669, LOC124904695, LOC124904769, LOC124904795, LOC124904890, LOC124904917, LOC124905013, LOC124905092, LOC124905119, LOC124905134, LOC124905173, LOC124906209, LOC124906348, LOC124906712, LOC124906892, LOC124907725, LOC124907880, LOC124907890, LOC124908064, LOC127814295, LOC283683,
LOC388282, LOC642361, LOC646548, LOC646665, LOC730098, LOC730668, LOC93429, LOH12CR2, LONP1, LONP2, LONRF1, LONRF3, LOXHD1, LOXL1-AS1, LOXL2, LOXL2-AS1, LOXL3, LOXL4, LPAR5, LPCAT1, LPCAT2, LPCAT3, LPCAT4, LPIN1, LPIN2,
LPIN3, LPP, LPXN, LRAT, LRATD1, LRATD2, LRBA, LRCH1, LRCH4, LRFN4, LRG1, LRGUK, LRIF1, LRIG1, LRIG2, LRIG2-DT, LRIG3, LRMDA, LRP1, LRP10, LRP11, LRP12, LRP2BP, LRP3, LRP4,
LRP4-AS1, LRP5, LRP5L, LRP6, LRP8, LRPAP1, LRPPRC, LRR1, LRRC14, LRRC15, LRRC17, LRRC20, LRRC23, LRRC24, LRRC25, LRRC26, LRRC27, LRRC28, LRRC3, LRRC3-DT, LRRC32, LRRC36, LRRC37A16P, LRRC37A3, LRRC37A5P,
LRRC37A6P, LRRC37B, LRRC40, LRRC41, LRRC45, LRRC46, LRRC47, LRRC49, LRRC4B, LRRC4C, LRRC51, LRRC56, LRRC57, LRRC58, LRRC59, LRRC61, LRRC63, LRRC7, LRRC71, LRRC74B, LRRC75A, LRRC78P, LRRC8A, LRRC8B, LRRC8C,
LRRC8C-DT, LRRC8D, LRRC8E, LRRCC1, LRRFIP1, LRRFIP2, LRRIQ3, LRRK1, LRRK2, LRRN3, LRRN4, LRSAM1, LRTM2, LRWD1, LSG1, LSM1, LSM10, LSM11, LSM12, LSM14A, LSM14B, LSM2, LSM4, LSM5, LSM6,
LSM7, LSM8, LSP1, LSR, LSS, LST1, LTA4H, LTAP1, LTB4R2, LTBP1, LTBP2, LTBP3, LTBP4, LTBR, LTC4S, LTF, LTK, LTN1, LTO1, LTV1, LUC7L, LUC7L2, LUC7L3, LUCAT1, LURAP1,
LUZP1, LY6E, LY6G5C, LY6S-AS1, LY75, LY75-CD302, LY96, LYAR, LYL1, LYN, LYNX1, LYPD3, LYPD5, LYPLA1, LYPLA2, LYPLAL1, LYPLAL1-DT, LYRM1, LYRM2, LYRM4, LYRM7, LYRM9, LYSET, LYSMD1, LYSMD2,
LYSMD3, LYSMD4, LYST, LYZ, LZIC, LZTFL1, LZTR1, LZTS1, LZTS2, LZTS3, M1AP, M6PR, MACC1, MACF1, MACIR, MACO1, MACROD1, MACROD2, MACROH2A1, MACROH2A2, MAD1L1, MAD2L1, MAD2L1BP, MAD2L2, MADCAM1,
MADD, MADD-AS1, MAEA, MAF, MAF1, MAFA, MAFB, MAFF, MAFG, MAFK, MAFTRR, MAGEA1, MAGEA11, MAGEA12, MAGEA4, MAGEA8, MAGEB1, MAGEB16, MAGEB2, MAGEC1, MAGEC2, MAGED1, MAGED2, MAGEE1, MAGEF1,
MAGEH1, MAGI1, MAGI3, MAGIX, MAGOH, MAGOH-DT, MAGOHB, MAGT1, MAIP1, MAJIN, MAK, MAK16, MALAT1, MALRD1, MALSU1, MALT1, MAML2, MAML3, MAMSTR, MAN1A1, MAN1A2, MAN1B1, MAN1C1, MAN2A1, MAN2A2,
MAN2B2, MAN2C1, MANBA, MANBAL, MANCR, MANEA, MANEA-DT, MANEAL, MANF, MANSC1, MAOA, MAOB, MAP1A, MAP1B, MAP1LC3B, MAP1LC3B2, MAP1S, MAP2, MAP2K1, MAP2K2, MAP2K3, MAP2K4P1, MAP2K5, MAP2K5-DT, MAP2K7,
MAP3K1, MAP3K10, MAP3K11, MAP3K12, MAP3K13, MAP3K14, MAP3K15, MAP3K2, MAP3K20, MAP3K21, MAP3K3, MAP3K4, MAP3K4-AS1, MAP3K5, MAP3K6, MAP3K7, MAP3K8, MAP3K9, MAP3K9-DT, MAP4, MAP4K1, MAP4K1-AS1, MAP4K2, MAP4K3, MAP4K3-DT,
MAP4K4, MAP4K5, MAP6, MAP7-AS1, MAP7D1, MAP7D3, MAPDA, MAPK1, MAPK10, MAPK11, MAPK12, MAPK13, MAPK14, MAPK15, MAPK1IP1L, MAPK3, MAPK4, MAPK6, MAPK6-DT, MAPK7, MAPK8, MAPK8IP1, MAPK8IP2, MAPK8IP3, MAPK9,
MAPKAP1, MAPKAPK2, MAPKAPK3, MAPKAPK5, MAPKAPK5-AS1, MAPKBP1, MAPRE2, MAPRE3, MAPT, MARCHF1, MARCHF10, MARCHF10-DT, MARCHF2, MARCHF3, MARCHF4, MARCHF5, MARCHF6, MARCHF6-DT, MARCHF7, MARCHF8, MARCHF9, MARCKS, MARF1, MARK2, MARK2P19,
MARK3, MARK4, MARS1, MARS2, MARVELD1, MARVELD3, MAST1, MAST2, MAST3, MAST4, MASTL, MAT1A, MAT2A, MAT2B, MATCAP1, MATCAP2, MATK, MATN1, MATN1-AS1, MATN2, MATN4, MATR3, MAU2, MAVS, MAX,
MAZ, MB, MBD1, MBD2, MBD3, MBD3L1, MBD4, MBD5, MBD6, MBIP, MBLAC1, MBLAC2, MBNL1, MBNL1-AS1, MBNL2, MBOAT1, MBOAT2, MBOAT7, MBP, MBTD1, MBTPS1, MC1R, MC5R, MCAM, MCAT,
MCC, MCCC1, MCCC2, MCEMP1, MCF2L, MCF2L2, MCF2L2P1, MCFD2, MCIDAS, MCL1, MCM10, MCM2, MCM3, MCM3AP, MCM3AP-AS1, MCM4, MCM5, MCM6, MCM7, MCM8, MCM8-AS1, MCM9, MCMBP, MCOLN1, MCOLN2,
MCOLN3, MCPH1, MCPH1-DT, MCRIP1, MCRIP2, MCRS1, MCTP2, MCTS1, MCU, MCUB, MCUR1, MDC1, MDGA1, MDGA2, MDH1, MDH2, MDK, MDM2, MDM4, MDN1, MDP1, MDS2, ME1, ME2, MEA1,
MEAF6, MEAK7, MECOM, MECP2, MECR, MED10, MED11, MED12, MED12L, MED13, MED13L, MED14, MED15, MED16, MED17, MED18, MED19, MED20, MED21, MED22, MED23, MED24, MED25, MED26, MED27,
MED28, MED28-DT, MED29, MED30, MED31, MED4, MED6, MED7, MED8, MED9, MEF2A, MEF2C, MEF2C-AS1, MEF2D, MEGF11, MEGF6, MEGF8, MEGF9, MEIG1, MEIOB, MEIS1, MEIS2, MELK, MELTF, MELTF-AS1,
MEMO1, MEMO1P4, MEN1, MEPCE, MERTK, MESD, MESP2, MEST, MET, METAP1, METAP1D, METAP2, Metazoa_SRP, METRN, METRNL, METTL1, METTL13, METTL14-DT, METTL15, METTL16, METTL17, METTL18, METTL21A, METTL22, METTL23,
METTL25, METTL25B, METTL26, METTL27, METTL2A, METTL2B, METTL3, METTL4, METTL5, METTL6, METTL8, METTL9, MEX3A, MEX3B, MEX3C, MEX3D, MFAP1, MFAP3, MFAP4, MFF, MFF-DT, MFGE8, MFHAS1, MFN1, MFN2,
MFNG, MFSD1, MFSD11, MFSD12, MFSD2B, MFSD6, MFSD8, MGAT1, MGAT2, MGAT3, MGAT4A, MGAT4B, MGAT5, MGAT5B, MGC16275, MGLL, MGME1, MGMT, MGRN1, MGST1, MGST2, MGST3, MHENCR, MIA2, MIA2-AS1,
MIA3, MIAT, MIATNB, MIB1, MIB2, MICA, MICA-AS1, MICAL1, MICAL2, MICAL3, MICALL1, MICALL2, MICB, MICOS10, MICOS10-DT, MICOS13, MICU1, MICU3, MID1IP1, MIDEAS, MIDEAS-AS1, MIDN, MIEF1, MIEF2, MIEN1,
MIER1, MIF, MIF4GD, MIF4GD-DT, MIGA1, MIGA2, MIIP, MILIP, MILR1, MIMS1, MIMS2, MINCR, MINDY1, MINDY2, MINDY2-DT, MINDY3, MINDY4, MINK1, MINPP1, MIOS, MIPEP, MIPEPP3, MIPOL1, MIR1205, MIR1207,
MIR1208, MIR1224, MIR1250, MIR1265, MIR1284, MIR1289-1, MIR1302-3, MIR130AHG, MIR132, MIR1322, MIR142HG, MIR145, MIR146B, MIR1470, MIR148B, MIR153-1, MIR1538, MIR155HG, MIR17HG, MIR184, MIR191, MIR1915, MIR1915HG, MIR193A, MIR193B,
MIR193BHG, MIR194-1, MIR194-2HG, MIR199B, MIR200B, MIR202HG, MIR205HG, MIR210, MIR210HG, MIR2113HG, MIR212, MIR223HG, MIR22HG, MIR23A, MIR27A, MIR301B, MIR30B, MIR3124, MIR3131, MIR3143, MIR3153, MIR3154, MIR3155A, MIR3178, MIR3180-4,
MIR3181, MIR3185, MIR3188, MIR3189, MIR3190, MIR3196, MIR320A, MIR3613, MIR3621, MIR3646, MIR3649, MIR3659HG, MIR3663, MIR3665, MIR3667HG, MIR3678, MIR3681HG, MIR3686, MIR375, MIR378D2HG, MIR3912, MIR3913-1, MIR3928, MIR3936HG, MIR3939,
MIR425, MIR4252, MIR4258, MIR4259, MIR4270, MIR4276, MIR4285, MIR4300HG, MIR4314, MIR4322, MIR4425, MIR4434, MIR4435-1, MIR4435-2, MIR4435-2HG, MIR4441, MIR4449, MIR4453HG, MIR4458HG, MIR4466, MIR4470, MIR4472-2, MIR4477A, MIR4479, MIR4487,
MIR4492, MIR449C, MIR4505, MIR4512, MIR4515, MIR4519, MIR4521, MIR4522, MIR4525, MIR4527HG, MIR4530, MIR4531, MIR4536-1, MIR4638, MIR4650-1, MIR4664, MIR4665, MIR4672, MIR4674, MIR4690, MIR4695, MIR4703, MIR4706, MIR4710, MIR4716,
MIR4726, MIR4727, MIR4729, MIR4733, MIR4734, MIR4736, MIR4754, MIR4757, MIR4766, MIR4783, MIR4999, MIR5087, MIR5091, MIR5093, MIR5188, MIR5189, MIR548AL, MIR548AQ, MIR548AU, MIR548AW, MIR550B1, MIR5588, MIR567, MIR5689HG, MIR5695,
MIR5696, MIR574, MIR584, MIR6089, MIR6090, MIR615, MIR616, MIR638, MIR6512, MIR6744, MIR6790, MIR6811, MIR6815, MIR6821, MIR6853, MIR6860, MIR6892, MIR7-3, MIR7-3HG, MIR7153, MIR7155, MIR759, MIR760, MIR762HG, MIR7845,
MIR7849, MIR7974, MIR7976, MIR7977, MIR8059, MIR9-1, MIR9-1HG, MIR9-3HG, MIR933, MIRLET7I, MIRLET7IHG, MIS12, MIS18A, MIS18BP1, MISFA, MISO1, MISP, MISP3, MITD1, MITF, MIX23, MKI67, MKKS, MKLN1, MKLN1-AS,
MKNK1, MKNK2, MKRN1, MKRN2, MKRN3, MKS1, MLANA, MLC1, MLEC, MLF1, MLF1-DT, MLF2, MLH1, MLKL, MLLT1, MLLT10, MLLT11, MLLT3, MLLT6, MLST8, MLX, MLXIP, MLXIPL, MLYCD, MMAB,
MMACHC, MMADHC, MMD, MME, MMEL1, MMGT1, MMP11, MMP15, MMP17, MMP19, MMP2, MMP24OS, MMP28, MMRN2, MMS19, MMS22L, MMUT, MNAT1, MND1, MNMIP1, MNS1, MNT, MNX1, MOAP1, MOB1A,
MOB1B, MOB3A, MOB3B, MOB3C, MOB4, MOCOS, MOCS1, MOCS2-DT, MOCS3, MOGAT3, MOGS, MOK, MON1A, MON1B, MON2, MORC2, MORC3, MORF4L1, MORF4L2, MORN1, MORN2, MORN4, MORN5, MOSMO, MOSPD1,
MOSPD2, MOSPD3, MOV10, MOV10L1, MPC1, MPC2, MPDU1, MPDU1-AS1, MPDZ, MPG, MPHOSPH6, MPHOSPH8, MPHOSPH9, MPI, MPIG6B, MPLKIP, MPND, MPP1, MPP2, MPP3, MPPE1, MPRIP, MPST, MPV17, MPV17L2,
MPZ, MPZL1, MRAS, MREG, MRFAP1, MRFAP1L1, MRFAP1L2, MRGBP, MRGPRF, MRGPRG-AS1, MRI1, MRLN, MRM1, MRM2, MRM3, MRNIP, MRNIP-DT, MROCKI, MROH1, MROH5, MROH6, MROH7, MROH7-TTC4, MROH8, MRPL1,
MRPL10, MRPL11, MRPL12, MRPL13, MRPL14, MRPL15, MRPL16, MRPL17, MRPL18, MRPL19, MRPL2, MRPL20, MRPL20-AS1, MRPL21, MRPL22, MRPL23, MRPL24, MRPL28, MRPL3, MRPL30, MRPL32, MRPL33, MRPL34, MRPL35, MRPL36,
MRPL37, MRPL38, MRPL39, MRPL4, MRPL40, MRPL41, MRPL42, MRPL43, MRPL44, MRPL45, MRPL46, MRPL48, MRPL49, MRPL50, MRPL51, MRPL52, MRPL53, MRPL54, MRPL55, MRPL58, MRPL9, MRPS10, MRPS11, MRPS12, MRPS14,
MRPS15, MRPS16, MRPS17, MRPS18A, MRPS18B, MRPS18C, MRPS2, MRPS21, MRPS22, MRPS23, MRPS24, MRPS25, MRPS26, MRPS27, MRPS28, MRPS30, MRPS30-DT, MRPS31, MRPS31P5, MRPS33, MRPS34, MRPS35, MRPS5, MRPS6, MRPS7,
MRPS9, MRRF, MRTFA, MRTFB, MRTO4, MS4A15, MS4A6A, MSANTD2, MSANTD2-AS1, MSANTD3, MSANTD4, MSC, MSC-AS1, MSH2, MSH3, MSH4, MSH5, MSH5-SAPCD1, MSH6, MSI1, MSI2, MSL1, MSL2, MSL3, MSLNL,
MSMO1, MSMP, MSN, MSRB1, MSRB2, MST1, MST1L, MST1R, MSTO1, MSX1, MSX2, MT-ATP6, MT-ATP8, MT-CO1, MT-CO3, MT-ND2, MT-ND3, MT-ND5, MT-RNR1, MT-TA, MT-TC, MT-TF, MT-TG, MT-TH, MT-TI,
MT-TK, MT-TL2, MT-TM, MT-TN, MT-TP, MT-TQ, MT-TS1, MT-TS2, MT-TW, MT-TY, MT1E, MT1X, MT2A, MTA1, MTA1-DT, MTA2, MTA3, MTAP, MTARC1, MTARC2, MTBP, MTCH1, MTCH2, MTCL1, MTCL2,
MTCO2P12, MTCO3P12, MTCP1, MTDH, MTERF1, MTERF2, MTERF3, MTERF4, MTF1, MTF2, MTFMT, MTFP1, MTFR1, MTFR1L, MTG1, MTG2, MTHFD1, MTHFD1L, MTHFD2, MTHFD2L, MTHFR, MTHFSD, MTIF2, MTLN, MTM1,
MTMR1, MTMR10, MTMR11, MTMR12, MTMR14, MTMR2, MTMR3, MTMR4, MTMR8, MTMR9, MTMR9LP, MTNAP1, MTND5P11, MTOR, MTPAP, MTPN, MTR, MTRES1, MTREX, MTRF1, MTRF1L, MTRFR, MTRR, MTSS1, MTSS2,
MTTP, MTURN, MTUS1, MTUS2, MTX1, MTX2, MTX3, MUC1, MUC12-AS1, MUC13, MUC20, MUC3A, MUC4, MUCL3, MUL1, MUS81, MUTYH, MVB12A, MVB12B, MVD, MVK, MVP, MX1, MXD1, MXD3,
MXD4, MXI1, MXRA7, MXRA8, MYADM, MYB, MYBBP1A, MYBL1, MYBL2, MYBPC1, MYBPC2, MYBPHL, MYC, MYCBP, MYCBP2, MYCBP2-AS1, MYCBPAP, MYCL, MYCN, MYD88, MYDGF, MYEOV, MYG1, MYH10, MYH14,
MYH15, MYH7B, MYH9, MYH9-DT, MYL11, MYL12-AS1, MYL12A, MYL12B, MYL3, MYL4, MYL5, MYL6, MYL6B, MYL6B-AS1, MYL9, MYLIP, MYLK, MYLK3, MYMX, MYNN, MYO10, MYO15A, MYO15B, MYO16, MYO18A,
MYO18B, MYO19, MYO1B, MYO1C, MYO1D, MYO1E, MYO1F, MYO3B-AS1, MYO5A, MYO5B, MYO5C, MYO6, MYO7A, MYO9A, MYO9B, MYOF, MYOM1, MYOM2, MYOM3, MYORG, MYPOP, MYRF, MYRIP, MYSM1, MZF1,
MZT1, MZT2A, MZT2B, N4BP1, N4BP2, N4BP2L2, N4BP3, NAA10, NAA11, NAA15, NAA16, NAA20, NAA25, NAA30, NAA35, NAA38, NAA40, NAA50, NAA50P2, NAA60, NAA80, NAAA, NAB1, NAB2, NABP1,
NABP2, NACA, NACAD, NACC1, NACC2, NADK, NADK2, NADSYN1, NAE1, NAF1, NAGA, NAGK, NAGLU, NAGPA, NAGS, NAIF1, NALF1, NALT1, NAMPT, NAMPT-AS1, NANOS1, NANOS3, NANP, NANS, NAP1L1,
NAP1L4, NAP1L5P1, NAPA, NAPB, NAPEPLD, NAPG, NAPRT, NARF, NARF-AS2, NARS1, NARS2, NASP, NAT1, NAT10, NAT14, NAT9, NATD1, NAV1, NAV2, NAXD-AS1, NAXE, NBAS, NBEA, NBEAL1, NBEAL2,
NBN, NBPF1, NBPF11, NBPF12, NBPF15, NBPF19, NBPF25P, NBPF26, NBPF3, NBPF9, NBR1, NBR2, NCALD, NCAM2, NCAPD2, NCAPD3, NCAPG, NCAPG2, NCAPH2, NCBP1, NCBP2, NCBP2AS2, NCBP2L, NCBP3, NCDN,
NCEH1, NCK1, NCK1-DT, NCK2, NCKAP1, NCKAP5L, NCKIPSD, NCLN, NCOA1, NCOA2, NCOA3, NCOA4, NCOA5, NCOA6, NCOA7, NCOR1, NCOR2, NCR1, NCR3, NCR3LG1, NCS1, NCSTN, NDC1, NDC80, NDE1,
NDEL1, NDFIP1, NDFIP2, NDFIP2-AS1, NDN, NDOR1, NDRG1, NDRG2, NDRG3, NDRG4, NDST1, NDST2, NDUFA10, NDUFA11, NDUFA12, NDUFA13, NDUFA2, NDUFA3, NDUFA5, NDUFA5P7, NDUFA6, NDUFA6-DT, NDUFA7, NDUFA8, NDUFA9,
NDUFAB1, NDUFAF1, NDUFAF2, NDUFAF3, NDUFAF4, NDUFAF5, NDUFAF6, NDUFAF7, NDUFAF8, NDUFB10, NDUFB11, NDUFB2, NDUFB2-AS1, NDUFB3, NDUFB5, NDUFB6, NDUFB7, NDUFB9, NDUFC1, NDUFC2, NDUFC2-KCTD14, NDUFS1, NDUFS2, NDUFS3, NDUFS4,
NDUFS5, NDUFS6, NDUFS7, NDUFS8, NDUFV1, NDUFV1-DT, NDUFV2, NDUFV2-AS1, NDUFV3, NEAT1, NEBL, NECAB2, NECAB3, NECAP1, NECAP2, NECTIN1, NECTIN2, NECTIN3, NEDD1, NEDD4, NEDD4L, NEDD8, NEDD8-MDP1, NEDD9, NEIL1,
NEIL2, NEIL3, NEK1, NEK11, NEK2, NEK2-DT, NEK3, NEK5, NEK6, NEK7, NEK8, NEK9, NELFA, NELFB, NELFCD, NELFE, NELL2, NEMF, NEMP1, NEMP2, NEMP2-DT, NENF, NEO1, NES, NET1,
NETO2, NEU1, NEU3, NEURL1, NEURL1B, NEURL2, NEURL3, NEURL4, NEUROD4, NEUROG2, NEUROG2-AS1, NEXN, NF1, NF2, NFASC, NFAT5, NFATC1, NFATC2, NFATC2IP, NFATC3, NFATC4, NFE2, NFE2L1, NFE2L1-DT, NFE2L2,
NFE2L3, NFE4, NFIA, NFIA-AS1, NFIB, NFIC, NFIL3, NFIX, NFKB1, NFKB2, NFKBIA, NFKBIB, NFKBID, NFKBIE, NFKBIL1, NFKBIZ, NFRKB, NFS1, NFU1, NFX1, NFXL1, NFYA, NFYB, NFYC, NGDN,
NGEF, NGFR, NGLY1, NGRN, NHEJ1, NHERF1, NHERF2, NHLH1, NHLRC2, NHLRC3, NHLRC4, NHP2, NHS, NHSL1, NHSL3, NIBAN1, NIBAN2, NIBAN3, NICN1, NIF3L1, NIFK, NIFK-AS1, NIFKP2, NIN, NINJ1,
NINJ2, NINJ2-AS1, NIP7, NIPA1, NIPA2, NIPAL1, NIPAL3, NIPBL, NIPSNAP1, NIPSNAP2, NISCH, NIT1, NIT2, NKAIN1, NKAIN4, NKAP, NKAPD1, NKAPP1, NKD1, NKD2, NKG7, NKILA, NKIRAS1, NKIRAS2, NKPD1,
NKRF, NKTR, NKX2-8, NKX3-2, NKX6-1, NLE1, NLGN1, NLGN2, NLN, NLRC5, NLRP1, NLRP12, NLRP14, NLRP2, NLRP6, NLRP7, NLRX1, NMBR, NMD3, NME1, NME1-NME2, NME2, NME3, NME4, NME6,
NME7, NME8, NME9, NMI, NMNAT1, NMNAT3, NMRAL1, NMRAL2P, NMRK1, NMT1, NMT2, NMU, NMUR1, NNMT, NNT, NOA1, NOAZFP, NOB1, NOC2L, NOC2LP1, NOC3L, NOC4L, NOCT, NOD1, NOD2

Factor: VEZF1 (vascular endothelial zinc finger 1)
